Organism: Drosophila melanogaster
Source: Gene Ontology annotations
Aspect: biological process
Evidence codes: IBA biological aspect of ancestor; IC inferred by curator; IDA direct assay; IEA electronic annotation; IMP mutant phenotype; ISS sequence or structural similarity; NAS non-traceable author statement; TAS traceable author statement

Genes annotated directly (203):
- CG8435: involved in, IEA
- snRNA:U5:34A: involved in, ISS PMID:10908584
- snRNA:U1:82Eb: involved in, ISS PMID:10908584
- CG17187: involved in, IC PMID:18981222
- ytr: involved in, IC PMID:18981222
- Pep: involved in, IC PMID:18981222
- Sf3b2: involved in, IC PMID:18981222; IBA; ISS PMID:10908584
- Prp4k (Pre-mRNA processing factor 4 kinase): involved in, IC PMID:18981222
- Prp38: involved in, IMP PMID:18765666; IC PMID:18981222; IBA
- abs (abstrakt): involved in, IC PMID:18981222; IEA; IBA
- CG16865: involved in, IC PMID:18981222
- Ars2: involved in, IC PMID:18981222
- CG3436 (uncharacterized protein): involved in, IC PMID:18981222
- c12.1: involved in, IC PMID:18981222; IEA; ISS
- tra: involved in, IDA PMID:1518835
- snRNA:U2:34ABc: involved in, ISS PMID:10908584
- Sf3a1: involved in, IC PMID:18981222; ISS PMID:10908584
- Brr2: involved in, IC PMID:18981222; IMP PMID:30133436; ISS; IEA
- Ref1: involved in, IC PMID:18981222
- U2A: involved in, IC PMID:18981222; IEA; IBA; ISS PMID:10908584
- Prp3 (Precursor RNA processing 3): involved in, IC PMID:18981222; IEA; IBA; ISS PMID:10908584
- snRNA:U1:95Ca: involved in, ISS PMID:10908584
- x16: involved in, IC PMID:18981222; ISS PMID:10640718
- snRNP-U1-70K: involved in, IC PMID:18981222; ISS; IBA; ISS PMID:10908584
- Prp18: involved in, ISS PMID:10908584
- SF2: involved in, IC PMID:18981222
- noi: involved in, IC PMID:18981222; IEA; ISS PMID:10908584
- CG12343: involved in, IC PMID:18981222; ISS
- Caper: involved in, IC PMID:18981222
- CG6066: involved in, IC PMID:18981222
- Prp8: involved in, IMP PMID:18765666; IC PMID:18981222; IMP PMID:24722212; IMP PMID:30133436; 2 more
- Pabp2: involved in, IC PMID:18981222
- Veneno: involved in, IC PMID:18981222
- kin17: involved in, IC PMID:18981222
- SmF: involved in, NAS PMID:1694092; IC PMID:18981222; IEA; IBA; 1 more
- Rm62: involved in, IC PMID:18981222
- Neos: involved in, IC PMID:18981222
- exu: involved in, IC PMID:18981222
- snf: involved in, IC PMID:18981222; IBA; ISS PMID:10908584
- snRNA:U4:39B: involved in, ISS PMID:10908584
- Usp39: involved in, IC PMID:18981222
- mdlc: involved in, ISS; IBA
- nonA (no on or off transient A): involved in, IC PMID:18981222
- CG2931: involved in, IC PMID:18981222
- l(2)37Cb: involved in, IC PMID:18981222; ISS PMID:10908584
- CG4887: involved in, IC PMID:18981222; IBA
- CG14641: involved in, IC PMID:18981222
- Cdc5: involved in, IC PMID:18981222; IEA; IBA; ISS PMID:10908584
- Rbp1-like: involved in, IC PMID:18981222
- beag: involved in, IC PMID:18981222; IBA
- BCAS2: involved in, IC PMID:18981222
- fand: involved in, IC PMID:18981222; IEA; IBA
- CG5808: involved in, IC PMID:18981222
- CG10466: involved in, IC PMID:18981222; IEA; IBA
- Spf45: involved in, IC PMID:18981222; IEA
- obe: involved in, ISS PMID:10908584
- Smu1: involved in, IC PMID:18981222; IEA
- Tango4: involved in, IC PMID:18981222; IEA; IBA
- tbrd-1: involved in, IC PMID:18981222
- lark: involved in, IC PMID:18981222
- snRNA:U2:38ABb: involved in, ISS PMID:10908584
- U2af50: involved in, IC PMID:18981222; IMP PMID:9531538; IEA; ISS PMID:10908584
- CG17266: involved in, IC PMID:18981222
- Prp6: involved in, IC PMID:18981222; IEA; ISS; IBA; 1 more
- snRNA:U5:14B: involved in, ISS PMID:10908584
- hfp: involved in, IMP PMID:11879639; IC PMID:18981222
- CG5986: involved in, ISS
- crn: involved in, IC PMID:18981222; IEA; IBA
- Rox8 (Rox8): involved in, ISS PMID:10908584
- CG6209: involved in, IC PMID:18981222
- Cbp80: involved in, IC PMID:18981222; ISS PMID:10908584
- caz: involved in, IC PMID:18981222
- Spx: involved in, IC PMID:18981222; IBA; ISS PMID:10908584; ISS PMID:9729422
- Spf30: involved in, IC PMID:18981222
- Phf5a: involved in, IC PMID:18981222; IEA; ISS; IBA
- Moca-cyp: involved in, IC PMID:18981222
- l(1)10Bb: involved in, IC PMID:18981222; IBA
- CG4849: involved in, IC PMID:18981222; IBA
- ymp: involved in, IC PMID:18981222
- snRNA:U5:23D: involved in, ISS PMID:10908584
- snRNA:U6:96Aa: involved in, ISS PMID:10908584
- CG9344: involved in, NAS PMID:32518066; IEA; IBA; ISS PMID:10908584
- SmD1: involved in, IC PMID:18981222; ISS; ISS PMID:10908584
- snRNA:U4:38AB: involved in, ISS PMID:10908584
- Hel25E: involved in, IBA; ISS PMID:10908584
- CG2685: involved in, IC PMID:18981222
- CG6015: involved in, IC PMID:18981222; IEA; IBA; ISS PMID:10908584
- snRNP-U1-C: involved in, IEA; ISS PMID:10908584
- CG6610: involved in, NAS PMID:32518066; IBA; ISS PMID:10908584
- Zn72D: involved in, IC PMID:18981222
- pea (peanuts): involved in, IC PMID:18981222; IEA; IBA; ISS PMID:10908584
- Prp31: involved in, IC PMID:18981222; IEA; IBA; ISS PMID:10908584
- Es2: involved in, IC PMID:18981222
- Cypl: involved in, IC PMID:18981222; IBA
- snRNA:U5:35D: involved in, ISS PMID:10908584
- CG31368: involved in, IC PMID:18981222; IMP PMID:32963109; IEA
- CG3225: involved in, IC PMID:18981222
- CG15747: involved in, IC PMID:18981222
- CG4291: involved in, IC PMID:18981222; IEA; ISS PMID:10908584
- LSm7: involved in, IC PMID:18981222; NAS PMID:32518066; IEA; ISS PMID:10908584
- CG17768: involved in, NAS PMID:32518066; IEA; ISS
- CG13625: involved in, IC PMID:18981222; IBA
- CG3294: involved in, IEA; ISS; IBA
- snRNA:U1:21D (small nuclear RNA U1 at 21D): involved in, ISS PMID:10908584
- CG7564: involved in, IC PMID:18981222; ISS PMID:10908584
- sqd: involved in, IC PMID:18981222
- U2af38: involved in, IC PMID:18981222; IMP PMID:9531538; IEA; IBA
- Sf3a2: involved in, IC PMID:18981222
- tsu: involved in, IC PMID:18981222
- CG6686: involved in, IC PMID:18981222; IEA
- Srp54: involved in, IC PMID:18981222
- sip1: involved in, IC PMID:18981222; IEA
- snRNA:U5:38ABb: involved in, ISS PMID:10908584
- CG42724: involved in, IC PMID:18981222
- LSm3: involved in, IC PMID:18981222; NAS PMID:32518066; IEA; IBA; 1 more
- cyp33: involved in, IC PMID:18981222; IEA
- Sf3b3: involved in, IC PMID:18981222; IBA; ISS PMID:10908584
- CG9667: involved in, IC PMID:18981222
- U4-U6-60K: involved in, IC PMID:18981222; ISS PMID:10908584
- Smn: involved in, IMP PMID:22813737; IMP (has input stas) PMID:23063131
- CG2021: involved in, IC PMID:18981222; NAS PMID:32518066; IEA; IBA; 1 more
- Srrm234 (Serine-arginine repetitive matrix 2/3/4): involved in, IC PMID:18981222
- snRNA:U12: involved in, ISS PMID:10908584
- snRNA:U2:38ABa: involved in, ISS PMID:10908584
- CG10333: involved in, IC PMID:18981222; IBA; IEA; ISS PMID:10908584
- snRNA:U1:95Cb: involved in, ISS PMID:10908584
- Sf3b6 (Splicing factor 3b subunit 6): involved in, IC PMID:18981222; IEA
- SmE: involved in, IC PMID:18981222; IEA; ISS PMID:10908584
- CG11808: involved in, IC PMID:18981222
- REG: involved in, IC PMID:18981222
- CG8833: involved in, IC PMID:18981222
- nito (spenito): involved in, IC PMID:18981222
- Aptx (aprataxin): involved in, IC PMID:18981222
- snRNA:U4atac: involved in, ISS PMID:10908584
- CG1965: involved in, IC PMID:18981222; IEA
- CG7483: involved in, IC PMID:18981222; IBA
- mago: involved in, IC PMID:18981222
- Mtr4 (Mtr4 helicase): involved in, IC PMID:18981222
- snRNA:U4:25F: involved in, ISS PMID:10908584
- snRNA:U2:34ABa: involved in, ISS PMID:10908584
- snRNA:U5:63BC: involved in, ISS PMID:10908584
- snRNA:U1:95Cc: involved in, ISS PMID:10908584
- yps (ypsilon schachtel): involved in, IC PMID:18981222
- CG1677: involved in, IC PMID:18981222
- SF1: involved in, IC PMID:18981222; IEA; ISS PMID:10908584
- Pnn: involved in, IC PMID:18981222
- Bx42: involved in, IC PMID:18981222; IEA
- B52: involved in, IDA PMID:10594020; IMP (has input E2f2; part of mitotic G1/S transition checkpoint signaling) PMID:16611989; IC PMID:18981222
- CG1622: involved in, IC PMID:18981222; IBA; IEA
- tra2: involved in, IDA PMID:1518835; IC PMID:18981222; NAS PMID:8124712; IDA PMID:8334698; 1 more
- snRNA:U6:96Ac: involved in, ISS PMID:10908584
- Dim1: involved in, IC PMID:18981222; IEA; IBA; ISS PMID:10908584
- cactin: involved in, IC PMID:18981222; IMP PMID:35612426; ISS
- snRNA:U6atac: involved in, ISS PMID:10908584
- SmD2: involved in, IC PMID:18981222; ISS; IEA; ISS PMID:10908584
- snRNA:U6:96Ab: involved in, ISS PMID:10908584
- CG4119: involved in, IC PMID:18981222
- CG10418: involved in, IC PMID:18981222; NAS PMID:32518066; IBA; IEA; 1 more
- CG5641: involved in, IC PMID:18981222
- CG15084: involved in, IEA
- Dhx15 (DEAH-box helicase 15): involved in, IC PMID:18981222; ISS PMID:10908584
- CG6179: involved in, IC PMID:18981222
- Prp16: involved in, IBA; ISS PMID:10908584
- CG10907: involved in, IC PMID:18981222
- Cdc27: involved in, IC PMID:18981222
- snRNA:U5:38ABa: involved in, ISS PMID:10908584
- Cdc2rk: involved in, IC PMID:18981222
- Prp40: involved in, IC PMID:18981222; IBA; ISS PMID:10908584
- CG30122: involved in, IC PMID:18981222
- qkr58E-1: involved in, IC PMID:18981222
- PQBP1: involved in, IC PMID:18981222
- Sf3b1: involved in, IC PMID:18981222; IEA; ISS PMID:10908584
- hoip: involved in, IC PMID:18981222; IBA; IEA; ISS PMID:10908584
- Mfap1: involved in, IMP PMID:18765666; IC PMID:18981222; IBA
- Prp39: involved in, ISS PMID:10908584
- ecd: involved in, IMP PMID:24722212
- SmD3: involved in, IC PMID:18981222; ISS PMID:10908584
- CG10324: involved in, IEA; IBA
- Acn: involved in, IC PMID:18981222
- SmB: involved in, IC PMID:18981222; IBA
- Syp: involved in, IC PMID:18981222
- Srrm1: involved in, IC PMID:18981222
- CG5877: involved in, IC PMID:18981222
- pAbp: involved in, IC PMID:18981222
- barc: involved in, IEA
- CG7747: involved in, IC PMID:18981222
- CG4935: involved in, IC PMID:18981222; IBA
- Imp: involved in, IC PMID:18981222
- Cbp20: involved in, IC PMID:18981222; IBA; ISS PMID:10908584
- Bug22: involved in, IC PMID:18981222
- lost: involved in, IC PMID:18981222
- Prp5: involved in, IBA; IEA; ISS PMID:10908584
- CG7907: involved in, ISS PMID:10908584
- Prp19: involved in, TAS PMID:15454546; IC PMID:18981222; IEA; IBA
- CG17764: involved in, IC PMID:18981222; ISS PMID:10908584
- CG11586: involved in, IEA; ISS; IBA
- snRNA:U2:14B: involved in, ISS PMID:10908584
- Slu7: involved in, IEA; ISS PMID:10908584
- SNRPG: involved in, IC PMID:18981222; IEA; IBA
- CG3198: involved in, ISS PMID:10908584
- Hsc70-4: involved in, IC PMID:18981222
- Sf3b5: involved in, IC PMID:18981222; IEA; IBA
- snRNA:U2:34ABb: involved in, ISS PMID:10908584

Genes annotated directly: involved in, IBA (17):
ldbr, CG44249, Rnp4F, CG7974, ubl, CG9213, Ythdc1, CG7544, Cwc25, CG17168, ps, btz, RnpS1, CG11964, CG34334, CG4896, CG7741

Complexes and other annotated entities (1):
- U6 small nuclear ribonucleoprotein complex: involved in, NAS PMID:32518066

Further genes annotated to more specific terms (35):
CG7102 Gem2 Gem4b LS2 CG34313 mahe qkr58E-2 Secp43 Rbp1 Gem3 Srpk79D rig CG31922 ncm bru3 Sxl icln CG14443 CG10948 snRNA:U11 bru1 Glos CG12204 wmd CG6695
SRPK CG12320 CG8565 su(w[a]) CG6674 bru2 Gem4c CG10077 CG1896 holn1

GO term: mRNA splicing, via spliceosome
The joining together of exons from one or more primary transcripts of messenger RNA (mRNA) and the excision of intron sequences, via a spliceosomal mechanism, so that mRNA consisting only of the joined exons is produced.
Identifier: GO:0000398
Synonyms: nuclear mRNA splicing, via spliceosome
Parent terms: is a RNA splicing, via transesterification reactions with bulged adenosine as nucleophile; is a mRNA processing
Child terms with annotated genes: spliceosomal complex assembly (40); mRNA trans splicing, via spliceosome (13); alternative mRNA splicing, via spliceosome (22); spliceosomal snRNP assembly (36); spliceosomal complex disassembly (3); spliceosomal conformational changes to generate catalytic conformation (5); mRNA cis splicing, via spliceosome (34)
